# DG(20:2n6/0:0/20:5n3)

Organism: Homo sapiens
Source: Harmonizome dataset HMDB Metabolites of Enzymes
Set type: metabolite
Association: protein-metabolite associations by manual literature curation
Measurement: association by literature curation

Genes (108):
- AGK (acylglycerol kinase)
- AKAP13 (A-kinase anchoring protein 13)
- ARAF (A-Raf proto-oncogene, serine/threonine kinase)
- ARHGAP29 (Rho GTPase activating protein 29)
- ARHGAP45 (Rho GTPase activating protein 45)
- ARHGEF2 (Rho/Rac guanine nucleotide exchange factor 2)
- ARHGEF28 (Rho guanine nucleotide exchange factor 28)
- AWAT1 (acyl-CoA wax alcohol acyltransferase 1)
- AWAT2 (acyl-CoA wax alcohol acyltransferase 2)
- BRAF (B-Raf proto-oncogene, serine/threonine kinase)
- CDC42BPA (CDC42 binding protein kinase alpha)
- CDC42BPB (CDC42 binding protein kinase beta)
- CDC42BPG (CDC42 binding protein kinase gamma)
- CDIPT (CDP-diacylglycerol--inositol 3-phosphatidyltransferase)
- CDS1 (CDP-diacylglycerol synthase 1)
- CDS2 (CDP-diacylglycerol synthase 2)
- CEL (carboxyl ester lipase)
- CHPT1 (choline phosphotransferase 1)
- CIT (citron rho-interacting serine/threonine kinase)
- DAGLA (diacylglycerol lipase alpha)
- DAGLB (diacylglycerol lipase beta)
- DEF8 (differentially expressed in FDCP 8 homolog)
- DGAT1 (diacylglycerol O-acyltransferase 1)
- DGAT2 (diacylglycerol O-acyltransferase 2)
- DGAT2L6 (diacylglycerol O-acyltransferase 2 like 6)
- DGKA (diacylglycerol kinase alpha)
- DGKB (diacylglycerol kinase beta)
- DGKD (diacylglycerol kinase delta)
- DGKE (diacylglycerol kinase epsilon)
- DGKG (diacylglycerol kinase gamma)
- DGKH (diacylglycerol kinase eta)
- DGKI (diacylglycerol kinase iota)
- DGKK (diacylglycerol kinase kappa)
- DGKQ (diacylglycerol kinase theta)
- GAL3ST1 (galactose-3-O-sulfotransferase 1)
- GMIP (GEM interacting protein)
- KSR1 (kinase suppressor of ras 1)
- KSR2 (kinase suppressor of ras 2)
- LIPC (lipase C, hepatic type)
- LIPE (lipase E, hormone sensitive type)
- LIPF (lipase F, gastric type)
- LIPG (lipase G, endothelial type)
- LPL (lipoprotein lipase)
- MOGAT1 (monoacylglycerol O-acyltransferase 1)
- MOGAT2 (monoacylglycerol O-acyltransferase 2)
- MOGAT3 (monoacylglycerol O-acyltransferase 3)
- MYO9B (myosin IXB)
- PCYT1A (phosphate cytidylyltransferase 1A, choline)
- PGS1 (phosphatidylglycerophosphate synthase 1)
- PITPNM1 (phosphatidylinositol transfer protein membrane associated 1)
- PLCB1 (phospholipase C beta 1)
- PLCB2 (phospholipase C beta 2)
- PLCB3 (phospholipase C beta 3)
- PLCB4 (phospholipase C beta 4)
- PLCD1 (phospholipase C delta 1)
- PLCD3 (phospholipase C delta 3)
- PLCD4 (phospholipase C delta 4)
- PLCE1 (phospholipase C epsilon 1)
- PLCG1 (phospholipase C gamma 1)
- PLCG2 (phospholipase C gamma 2)
- PLCH1 (phospholipase C eta 1)
- PLCH2 (phospholipase C eta 2)
- PLCZ1 (phospholipase C zeta 1)
- PLEKHM1 (pleckstrin homology and RUN domain containing M1)
- PLEKHM3 (pleckstrin homology domain containing M3)
- PLPP1 (phospholipid phosphatase 1)
- PLPP2 (phospholipid phosphatase 2)
- PLPP3 (phospholipid phosphatase 3)
- PNLIP (pancreatic lipase)
- PNLIPRP1 (pancreatic lipase related protein 1)
- PNLIPRP2 (pancreatic lipase related protein 2 (gene/pseudogene))
- PNLIPRP3 (pancreatic lipase related protein 3)
- PNPLA2 (patatin like domain 2, triacylglycerol lipase)
- PNPLA3 (patatin like domain 3, 1-acylglycerol-3-phosphate O-acyltransferase)
- PNPLA4 (patatin like domain 4, phospholipase and triacylglycerol lipase)
- PRKCA (protein kinase C alpha)
- PRKCB (protein kinase C beta)
- PRKCD (protein kinase C delta)
- PRKCE (protein kinase C epsilon)
- PRKCG (protein kinase C gamma)
- PRKCH (protein kinase C eta)
- PRKCI (protein kinase C iota)
- PRKCQ (protein kinase C theta)
- PRKCZ (protein kinase C zeta)
- PRKD1 (protein kinase D1)
- PRKD2 (protein kinase D2)
- PRKD3 (protein kinase D3)
- RAF1 (Raf-1 proto-oncogene, serine/threonine kinase)
- RAPGEF2 (Rap guanine nucleotide exchange factor 2)
- RASGRP1 (RAS guanyl releasing protein 1)
- RASGRP2 (RAS guanyl releasing protein 2)
- RASGRP4 (RAS guanyl releasing protein 4)
- RASSF1 (Ras association domain family member 1)
- ROCK1 (Rho associated coiled-coil containing protein kinase 1)
- ROCK2 (Rho associated coiled-coil containing protein kinase 2)
- SGMS1 (sphingomyelin synthase 1)
- SGMS2 (sphingomyelin synthase 2)
- SLC27A1 (solute carrier family 27 member 1)
- STAC3 (SH3 and cysteine rich domain 3)
- TNS2 (tensin 2)
- TRPC3 (transient receptor potential cation channel subfamily C member 3)
- TRPC6 (transient receptor potential cation channel subfamily C member 6)
- TRPC7 (transient receptor potential cation channel subfamily C member 7)
- UNC13A (unc-13 homolog A)
- UNC13B (unc-13 homolog B)
- UNC13C (unc-13 homolog C)
- VAV2 (vav guanine nucleotide exchange factor 2)
- VAV3 (vav guanine nucleotide exchange factor 3)

Link: http://www.hmdb.ca/metabolites/HMDB56318
